MDRL
Homo sapiens, LncTarD

Negatively regulated targets (2):
- MIR484 (microRNA 484): Cardiovascular system disease, sponse, apoptosis process(-); PMID 30188595, 25057983
- MIR361 (microRNA 361): Cardiovascular system disease, sponse, apoptosis process(-); PMID 30188595, 25057983
